# TP53 (tumor protein p53)

Organism: Homo sapiens
Source: ChEA3 tissue library, circulatory
Content: genes co-expressed with the factor in samples of this tissue

Co-expressed genes (300):
CPPED1, SHROOM2, LIX1L, RBM15B, CPNE2, ZNF618, IGF2BP1, ZC3H4, RP11-864I4.1, RHOJ, RAB3D, BCL6B, NOL4L, TIPE1, TRIM5, MAPRE2, MEX3D, GBGT1, TEAD2, EHD4, HHEX, RCC2, TRAF7, FAM43A, ARAP3,
CCNJL, CDH5, SRGAP2, MAZ, ARHGEF15, PARVB, ERF, GRAP, SOX4, FMNL3, CASP6, ATF6, PRICKLE1, RGS3, TAL1, FGD5, BRD3, SH2B3, ERG, DEDD, MYCT1, KIAA1671, WASF2, SOX7, GOLPH3L,
ECSCR, MEX3A, SOX12, CCM2L, CABLES1, ZMYM3, NOS3, FBXL19, MDFI, SCARF1, TBC1D22B, ZMYND8, SPRING1, EPHB4, ELAVL1, PBX2, ZNF521, HMG20A, FBXO46, ST3GAL2, SHROOM4, XXYLT1, LYL1, MARCKSL1, GRAPL,
SFXN3, FBLIM1, GNAI2, CNRIP1, FAM124B, ZCCHC3, VANGL1, F11R, HOMEZ, ATAT1, SMAD1, HCFC1, DMTN, HOXA11, ZNF362, SLC45A3, ARRB1, CYTH2, CASP10, MAP3K3, PPM1F, HOXA5, ATXN7L3B, ITPKB, TSPAN14,
CAVIN1, PSMD4P1, RASIP1, ADAM15, FSCN1, CTBP2, TAMALIN, ABI3, TAOK2, CNP, ESAM, TNFRSF10B, B4GALT5, EPHB2, VPS72, FAM174B, MTA2, THSD1, NCOA5, DUSP18, TCF3, RTL10, TRIM65, WBP1L, TIE1,
LRRC8A, HHIP, CCNJ, MAP3K11, SMARCA4, PIAS4, GLYR1, FAM171A1, MANSC1, PLCG1, WASF3, AGFG2, TSPAN15, MAX, RAB8A, CMIP, NRARP, ARHGAP31, MAML3, DAB2IP, NHSL2, CLEC14A, CRIP2, ZFTA, PDGFB,
HOXA10, IGF2BP2, ICAM2, PCDH19, PABPN1, CLEC1A, LATS2, ANKRD13B, CASP2, ZFYVE1, CPT1A, HNRNPL, ISL1, SLAIN1, MFNG, HOXD8, TMEM88, WWC3, ZNF764, FOXK2, BAX, ZSWIM4, MMRN2, ALDH1A2, MALL,
RP1-283E3.4, DDB2, SHE, RGS12, PSORS1C1, FRAT1, MTA1, TSPAN18, ROBO4, SOX18, NYNRIN, SUOX, BCR, GFOD2, TLE3, MRPS27, PRRG1, PPP1R16B, HIP1R, MAGED2, SIPA1, HNRNPA0, TUT1, KIF26A, GIPC2,
HOXA9, KPNA6, FBXL7, AP2A2, GIT1, TMEM39B, PLXND1, LDB1, CHP1, PROCR, KIAA1549, SH2D3C, RAB15, PIK3C2B, EFNA4, KHSRP, UBE2G1, TRIM47, PRCP, HOXA2, CNOT11, GATAD2A, DCAF12, CDK9, S100A16,
JUP, SLC29A1, NHSL1, FGD1, PRXL2A, TM4SF18, DYSF, MRI1, HNRNPUL1, TOB2, PECAM1, RBMS2, TLE1, ZDHHC13, INKA1, TNFRSF21, ZNF22, ZCCHC18, HECTD3, PRAG1, CDC42EP5, SELENON, ETV6, REPIN1, CRACD,
CAPN11, DBN1, ATXN7L3, RGL2, STYK1, MYO5C, ADCY4, INTS9, L3MBTL3, KLHL4, ACVRL1, NRG1, FLI1, PCDH12, C1QTNF5, DYRK1B, TDRD10, CSNK2A2, LIMD2, TRIM16, NOA1, SEMA6C, BCAR1, ZSCAN16, MRPS16,
GPR143, CYP26A1, LPCAT2, ZDHHC24, TGIF2, BCL10, ECE1, SERPINB9, PLXNA2, ZC4H2, SLC35F2, STAU1, RHOBTB1, HOXA6, GDPD5, HYAL2, VGLL4, RPL27A, UBE2R2, LARP1, GIMAP6, CAVIN2, ERC2, ZSCAN2, C1orf226
